Caldococcus noboribetus: curated Gene Ontology annotations
Source: UniProt-GOA
Evidence codes: EXP inferred from experiment

isocitrate dehydrogenase (NADP+) activity (molecular function, GO:0004450)
- icd (Isocitrate dehydrogenase [NADP]): enables, EXP PMID:8951037
